# ANKRD27

Organism: Homo sapiens
Source: miEAA, NPInter mature

microRNAs (60):
hsa-miR-1302 hsa-miR-1252-5p hsa-miR-324-3p hsa-miR-26b-3p hsa-miR-188-3p hsa-miR-182-3p hsa-miR-27a-3p hsa-miR-514b-3p hsa-miR-23b-3p hsa-miR-27b-3p hsa-miR-552-3p hsa-miR-183-3p hsa-miR-132-3p hsa-miR-4275 hsa-miR-340-3p hsa-miR-1271-5p hsa-miR-642a-5p hsa-miR-892c-3p hsa-miR-124-3p hsa-miR-139-3p hsa-miR-128-3p hsa-miR-3163 hsa-miR-130a-3p hsa-miR-548k hsa-miR-561-3p
hsa-miR-506-3p hsa-miR-605-5p hsa-miR-548c-3p hsa-miR-4676-3p hsa-miR-4287 hsa-miR-487a-3p hsa-miR-142-3p hsa-miR-579-3p hsa-miR-500a-3p hsa-miR-764 hsa-miR-1208 hsa-miR-551b-3p hsa-miR-539-5p hsa-miR-5590-3p hsa-miR-570-3p hsa-miR-3148 hsa-miR-4269 hsa-miR-448 hsa-miR-152-3p hsa-miR-15b-3p hsa-miR-501-3p hsa-miR-212-3p hsa-miR-452-3p hsa-miR-587 hsa-miR-323a-3p
hsa-miR-1470 hsa-miR-96-3p hsa-miR-548v hsa-miR-23a-3p hsa-miR-514a-3p hsa-miR-3123 hsa-miR-4282 hsa-miR-93-3p hsa-miR-150-3p hsa-miR-154-3p
